Organism: Dictyostelium discoideum
Source: Gene Ontology annotations
Aspect: molecular function
Evidence codes: IDA direct assay; IPI physical interaction

Genes annotated directly (3):
- elmoE (engulfment and cell motility ELM family protein): enables, IPI with gpbA PMID:22264729
- gpaB: enables, IDA (has input gpbA) PMID:15563608
- gpgA: enables, IDA PMID:15563608; IPI with gpbA PMID:16135826

GO term: G-protein beta-subunit binding
Binding to a G-protein beta subunit.
Identifier: GO:0031681
Synonyms: G-beta protein subunit binding
Parent terms: is a protein binding
